MCMBP (Homo sapiens): relations recorded in MSigDB transcription factor motif sets

MCMBP has its expression controlled by AR; CEBPB; E2F1; E2F4; ELK1; MYOG; PAX4; RB1; TCF3; TFCP2; TFDP1; TFDP2.